# vascular endothelial growth factor signaling pathway

Organism: Danio rerio
Source: ZFIN single-gene phenotypes, by affected structure or process
Aspect: biological process

The series of molecular signals initiated by vascular endothelial growth factor (VEGF) binding its receptor on the surface of the target cell, and ending with the regulation of a downstream cellular process, e.g. transcription.

Genes whose perturbation gives this phenotype (1):
- pink1 (PTEN induced kinase 1): (cellular spatiotemporal quality) WT + MO5-pink1 ZDB-PUB-130313-12

Identifier: GO:0038084
Synonyms: vascular endothelial growth factor signalling pathway; VEGF signaling; VEGF-activated signaling pathway
Parent terms: is a cell surface receptor protein tyrosine kinase signaling pathway; part of cellular response to vascular endothelial growth factor stimulus
